tRNA (cytidine(34)-2'-O-ribose)-methyltransferase activity
Canis lupus familiaris, Gene Ontology annotations

Catalysis of the reaction: cytidine(34) in tRNA + S-adenosyl-L-methionine = 2'-O-methylcytidine(34) in tRNA + H+ + S-adenosyl-L-homocysteine.

Identifier: GO:0141098
Synonyms: tRNA (cytidine 34-2'-O)-methyltransferase activity; tRNA (cytidine(34)-2'-O)-methyltransferase activity
Parent terms: is a tRNA (cytidine) methyltransferase activity
Aspect: molecular function
Evidence codes: IBA biological aspect of ancestor

Genes annotated directly (1):
- FTSJ1 (FtsJ RNA 2'-O-methyltransferase 1): enables, IBA
